Organism: Dictyostelium discoideum
Source: Gene Ontology annotations
Aspect: cellular component
Evidence codes: IBA biological aspect of ancestor

Genes annotated directly (1):
- vps15 (VPS15 family protein kinase): is active in, IBA

GO term: nucleus-vacuole junction
An organelle membrane contact site formed between the vacuole membrane and the outer nuclear membrane. In S. cerevisiae these contacts are mediated through direct physical interaction between Vac8p and Nvj1p.
Identifier: GO:0071561
Synonyms: nucleus-vacuole membrane contact site; NV junction; NVJ
Parent terms: is a organelle membrane contact site
